# L-aspartate biosynthetic process

Organism: Homo sapiens
Source: Gene Ontology annotations
Aspect: biological process
Evidence codes: IBA biological aspect of ancestor; IEA electronic annotation

The chemical reactions and pathways resulting in the formation of aspartate, the anion derived from aspartic acid, 2-aminobutanedioic acid.

Genes annotated directly (3):
- ASPA (aspartoacylase): involved in, IEA
- GOT1L1 (glutamic-oxaloacetic transaminase 1 like 1): involved in, IBA
- GOT1 (glutamic-oxaloacetic transaminase 1): involved in, IBA

Identifier: GO:0006532
Synonyms: aspartate anabolism; aspartate biosynthesis; aspartate formation; aspartate synthesis
Parent terms: is a aspartate metabolic process; is a aspartate family amino acid biosynthetic process; is a dicarboxylic acid biosynthetic process
